Organism: Homo sapiens
Source: Enrichr library ARCHS4 IDG Coexp
Set type: genes whose expression correlates most with the named gene across public RNA-seq samples
Resource: http://amp.pharm.mssm.edu/archs4

Genes (299):
ABCA2, ADAM11, ADAM22, ADCY1, ADCY5, ADGB, ADGRB2, AGAP2, AIFM3, AJAP1, AK5, AKAP11, AKAP14, ANK2, ANO3, APBA1, APLP1, AQP4, ARHGEF4, ARMC2, ARNT2, ASPNAT, ASTN1, ATP1A2, ATP1A3,
ATP1B1, ATP1B2, ATP2B2, ATP2B3, ATP8A1, ATP9A, ATRNL1, B3GAT1, BRSK1, BSN, C11orf87, C4orf50, CA11, CABP1, CACNB4, CACNG3, CADM2, CADM3, CALM1, CALM3, CALN1, CAMK2A, CAMK2B, CAMK2N1, CAMK4,
CASKIN1, CCK, CDR1, CEND1, CFAP54, CHN1, CHRM1, CIT, CLCN4, CLIP3, CLSTN1, CLVS2, CNKSR2, CNTN1, CNTNAP1, CPLX1, CPLX2, CREG2, CSPP1, CTNND2, DAAM2, DAW1, DDN, DGKB, DGKI,
DIRAS2, DKK3, DLG2, DLG4, DLGAP1, DNAAF11, DNAH11, DNAH6, DNAI4, DNAJC6, DNM1, DNM3, DOCK3, DTNA, DYDC2, ERMN, ETNPPL, FAIM2, FAM131B, FAM163B, FAT3, FGF1, FMN2, FMNL2, FRMPD4,
FRRS1L, FSIP1, GABBR1, GABRA1, GABRA4, GABRD, GAS7, GNAO1, GNG7, GPR158, GPR37L1, GPRC5B, GRIA2, GRIN1, GRIN2A, GRIN2C, GRM5, H4C6, HCN2, HIPK3, HPCA, HPCAL4, HSPA12A, HYDIN, IDS,
IQSEC3, JAKMIP1, JPH3, JPH4, KBTBD11, KCNA1, KCNA2, KCNAB1, KCNC2, KCNH1, KCNH3, KCNJ10, KCNJ4, KCNJ9, KCNQ2, KCNS1, KCNS2, KCNT1, KIAA0513, KIAA1549L, KIF1A, KIF1B, KIF5A, KNDC1, LGI3,
LONRF2, LRRC7, LRTM2, LYNX1, MAP1A, MAPK4, MAPK8IP1, MAPK8IP2, MAPRE3, MBP, MOBP, MT3, MTSS2, MTURN, MYO5A, NALCN, NAP1L2, NAPB, NCDN, NCS1, NDRG2, NDRG4, NECAB1, NEK11, NGEF,
NPTXR, NRGN, NRXN2, NTRK3, OLFM1, OPCML, PACSIN1, PAQR6, PCDHGC5, PCLO, PDE1B, PDZD4, PEX5L, PHF24, PHYHIP, PLCB1, PLEKHB1, PLP1, PNMA2, PNMA8B, PPP2R2C, PPP3R1, PREPL, PRKAR1B, PRKCE,
PRNP, PSD, PSD2, PSD3, PTGDS, PTPN5, RAB3A, RAB6B, RANBP3L, RAP1GAP, RAPGEF4, RAPGEF5, RASGRF1, RBFOX1, RGS7BP, RIMS1, RIMS3, RP5-1187M17.10, RPH3A, RTN3, RUNDC3A, SCAMP5, SCD5, SCN2A, SCN2B,
SCN4B, SCN8A, SEPTIN4, SEPTIN5, SEPTIN8, SERPINI1, SH3GL2, SHC3, SLC12A5, SLC17A7, SLC1A2, SLC22A17, SLC24A2, SLC25A23, SLC39A12, SLC4A10, SLC6A17, SLC6A7, SLC8A2, SMIM43, SNAP25, SNAP91, SNCB, SNPH, SORT1,
SOWAHA, SPAG16, SPARCL1, SPATS1, SPMIP6, SPOCK1, SPTAN1, SPTBN4, SRCIN1, ST8SIA3, STX1B, STXBP1, STXBP5L, SULT4A1, SV2B, SYN1, SYN2, SYNE1, SYNGR1, SYNJ1, SYNPR, SYP, SYT1, SYT11, TCEAL6,
TEF, THRA, TMEM130, TMEM144, TMEM151B, TMEM59L, TMEM67, TMOD2, TPPP, TRIM2, TSPAN7, TTBK1, TTLL7, TUBB4A, UNC13A, VAMP2, VSNL1, VWA3A, VXN, WDR49, YWHAG, YWHAH, ZNF365, ZNF483

Set: GABRG1 IDG ionchannel ARCHS4 coexpression
